Organism: Homo sapiens
Source: Rat Genome Database disease ontology annotations
Evidence codes: EXP inferred from experiment; IAGP association of genotype and phenotype; ISS sequence or structural similarity

Genes annotated directly (2):
- PAH (phenylalanine hydroxylase): IAGP from ClinVar PMID:10196714
- PTS (6-pyruvoyltetrahydropterin synthase): EXP from CTD; IAGP from OMIM; IAGP from ClinVar PMID:10220141; 9 more

Disease: BH4-deficient hyperphenylalaninemia A
A tetrahydrobiopterin (BH4)-deficient hyperphenylalaninemia that is characterized by hyperphenylalaninemia, depletion of the neurotransmitters dopamine and serotonin, and progressive cognitive and motor deficits that has material basis in autosomal recessive inheritance of mutation in the gene encoding 6-pyruvoyl-tetrahydropterin synthase (PTS) on chromosome 11q23.1.
Identifier: DOID:0090106
Synonyms: 6-pyruvoyl-tetrahydrobiopterin synthase deficiency; 6-pyruvoyl-tetrahydropterin synthase deficiency; HPABH4A; Hyperphenylalaninemia, BH4-Deficient, Type A; Hyperphenylalaninemia due to 6-pyruvoyltetrahydropterin synthase deficiency; PTS Deficiency
Parent terms: is a autosomal recessive disease; is a tetrahydrobiopterin (BH4)-deficient hyperphenylalaninemia; is a phenylketonuria
